# H3K9me3 Adult Liver

Organism: Homo sapiens
Source: Enrichr library Epigenomics Roadmap HM ChIP-seq
Set type: genes marked by a histone modification in a cell type, from ChIP-seq
Resource: http://www.roadmapepigenomics.org/

Genes (193):
TIMM17B, MAGEB6, MAGEB6B, KIR2DS1, G6PD, CCDC166, NKAP, KRT2, TRIML1, KIR3DS1, GRIPAP1, OR2AT4, FAM47A, OR10H4, TBX22, IL36B, HYDIN, RNF113A, OR2L8, CXCL14, PASD1, SPAG6, MIR487B, GPR6, ARHGAP6,
GPR101, OR4D5, OR5J2, GABRG2, KIR3DL2, OR2L5, KIR2DL5B, FTX, CYP17A1, GRM1, TSPYL1, PQBP1, HDGFL1, MYF5, KIR2DL2, IRS4, TEX28, IL10RA, GJD2, FBLL1, KRTAP24-1, TRIM59, SIRPG, DCAF8L2, RPL36A,
TDRD6, KIR3DL3, NUP62CL, DRD5, OR10A4, ASZ1, BEX1, CSN1S2AP, PCDHGC4, TKTL1, NKX2-6, KIR2DS2, YY2, YIPF6, PDHA2, DIO3, BOLL, FAM47DP, KRTAP2-3, OR7A2P, KIF2B, TSPYL6, DOCK2, TAF1L, PLD4,
KIR2DL5A, ATP6AP2, GPR50, FOXG1, MIR539, KRTAP1-5, PYGO1, PIGA, TEX11, CUL4B, BEX2, THOC2, CPA4, PTCHD1, MIR124-2, RIMBP2, CTXN2, KRTAP7-1, KRTAP2-1, SIRPB1, SATL1, STAG2, DACH2, SLFN12, SLFN12L,
PABPC3, NDUFA1, MAGEB18, ZIC1, KIR2DP1, KCNK10, OR10Q1, KIR3DL1, S100A7, S100A7P3, KRTAP2-2, TNFSF11, APOOL, NOS3, KIR2DL4, ARHGAP39, RPA2, CDR1, KIR2DS5, ZNF711, KRTAP1-4, MIR105-1, SLC35A2, TMPRSS12, OTUD6A,
KRTAP1-1, WDR44, MIR105-2, PABPC1, FAM47C, S100A7A, CAPZA3, OR10H3, KRTAP2-4, SEMA4D, OGT, DRD2, IL1RAPL2, OR5AR1, OR9G4, GPR158, KLHL34, HSP90AB3P, OR4E2, SPACA7, TAF1, KIR2DS3, POM121L12, ANKRD34C, SYCP1,
MKRN3, MIR433, DCAF4, LAS1L, MAP7D2, POU3F4, FAM47B, RBM3, MBNL3, GNL3L, BCOR, SNX16, HSP90AB1, SLITRK1, KIR2DS4, OR2L3, DCAF4L1, ACTN2, OR2L2, MED12, PLCZ1, KRTAP1-3, KIR2DL1, DCAF8L1, TAF9B,
RBM44, ZBTB33, DCAF4L2, VWC2L, CDYL, RPF1, TBX20, DDI1, OR9G1, OR10J5, MIR127, DBX1, KIR2DL3, OR1M1, KIR3DP1, ARR3, MIR381, HOXA3
